Organism: Homo sapiens
Source: Human Phenotype Ontology gene annotations

Genes with this phenotype in their diseases (4):
- DNAJC6 (DnaJ heat shock protein family (Hsp40) member C6): juvenile onset Parkinson disease 19A (OMIM:615528, 2/2)
- GLRB (glycine receptor beta): hyperekplexia 2 (OMIM:614619, 2/9)
- GM2A (ganglioside GM2 activator): GM2 gangliosidosis, AB variant (ORPHA:309246, frequent)
- SLC9A6 (solute carrier family 9 member A6): X-linked female-restricted neurodegenerative disorder with Parkinsonism and cognitive impairment (OMIM:301142, 2/3)

Phenotype: Glabellar reflex
A type of primitive reflex that is elicited by repetitive tapping on the forehead. Normal subjects usually blink in response to the first several taps, but if blinking persists, the response is abnormal and considered to be a sign of frontal release. Persistent blinking is also known as Myerson's sign.
Identifier: HP:0030904
Parent terms: is a Primitive reflex
